Organism: Mus musculus (genes given as human orthologs)
Source: Harmonizome dataset Allen Brain Atlas Adult Mouse Brain Tissue Gene Expression Profiles
Set type: tissue
Association: gene-tissue associations by differential expression of gene across tissues
Measurement: gene expression by in situ hybridization

High expression (259):
DPPA2, TMEM255B, IL1RAPL2, OR5AR1, HCAR1, CDC25C, TMEM44, RXFP1, PCDHB12, TMEM236, FDX1, DSC3, DOK5, SLC8B1, SATB1, HSD17B6, GPCPD1, SFRP5, BRD9, GPRASP1, RNF207, RPH3AL, CDC25B, PDE4A, MSR1,
MYBL1, CERCAM, COX4I2, SCO1, CPE, TOP2B, ST3GAL1, NUDT19, UBXN2B, CD44, BMP8A, CEMIP, TRMT9B, EPHA5, KHDRBS2, POLE, PTH2R, HS6ST3, CIP2A, LHX2, PACS1, DCC, XRCC3, CDH20, RARG,
SLC25A45, SLC1A2, KHDRBS3, CD300LF, FBXL5, PLCH1, MAD2L1BP, TERF2, SLMAP, TAFA2, SLAMF6, ABCB7, PKDREJ, VEZF1, CDRT4, RGS18, MYADM, ASAP1, SAMD7, RP9, EXOC3L1, UBE2I, NEUROD6, MTMR7, TCF4,
CCL4, IDH3A, BIK, ARHGEF16, ZBTB16, RSL24D1, UBE2L6, FABP6, ZNF729, GNG12, GRM2, LOC102723545, AP3B2, MDP1, FIZ1, AHRR, GXYLT2, TSLP, C7, BMP4, NT5C1B, RHCG, UMOD, SINHCAF, GJB2,
CA1, SH3BP2, WFDC8, ZMIZ2, TMEM45B, BNIP3L, LOXL2, PLCXD3, PTPRE, GNPDA1, SPIB, RAG1, AKT3, EIF2AK4, TCEAL6, NR3C2, POLR2C, CCNG1, ADCY8, NCEH1, TIPE3, NDEL1, DNM1L, CHL1, CPLX3,
POP4, FOXD1, E2F8, FLJ22184, ADGRA3, DDX19A, DKK3, NOAZFP, HTR1A, NAA20, ATP12A, LRRC8B, RSPO2, VTI1A, CLEC12A, TMEM221, EFR3A, CST6, SLC15A1, FOXD3, SPINT1, RTF2, PKHD1L1, POU5F1, PDLIM1,
SPATA19, TMEM38A, ZBTB33, DENND1C, SPTBN4, DDX42, DTYMK, RHBDD3, PITX3, CD7, ROGDI, NLRP6, CTSG, RNASE12, TRHDE, IER5, SLC16A12, P2RY6, PODNL1, FGF7, GPD2, TLE4, ITGB3BP, PLA2G15, TENM4,
ESCO2, NFKBID, AGBL1, KLHL12, UBE2W, SLC35A1, HP1BP3, SLC14A2, CACNB4, ENTPD8, GOSR1, SIX5, FN1, CDK14, KNL1, IGDCC3, TMC1, MAPK10, TGIF2LX, TRIB2, CDK2, OXGR1, KLF5, DKK1, ICA1,
NOTUM, GALNT18, PHAF1, RNF111, RNF43, OR11L1, PSD3, MAP3K21, CD34, NECAB1, SOBP, GPR161, SBDS, FBXL3, ARX, KNG1, ADGRF2P, PRSS16, ATP10B, PTH1R, HAAO, ARHGAP28, ANKRD17, EFNB1, ARL6IP5,
MRPL55, ARSB, PPP4R3B, ENOPH1, STARD6, LGALS4, CCN1, CASP4, ACOT1, SLC8A1, PGM2, BMP3, TAAR9, TRIM23, ZNF239, PWWP3B, CRX, ARG2, DGLUCY, KIF23, FERD3L, MMP8, NAA16, SUPT5H, DUOXA2,
IL20RB, OMD, UNCX, GAPDHS, CBR3, NUP62, CPT1C, XPOT, SEPTIN6

Low expression (349):
CYTH2, CREBZF, ANKFN1, NOXRED1, CLCA2, CFAP54, MID1, DSCAM, TBC1D10C, NSUN4, PHF6, LIN54, UFSP1, DRD5, UPK3B, RNF152, VPS4B, GPX2, ZNF217, MMP1, BMX, RPP30, RASSF6, ALOX5, ERP27,
SLC22A24, NRIP2, TAS2R16, ADHFE1, COL6A6, MUSK, RGS9BP, MEIOB, LRRC27, EFHC2, ABT1, PTBP2, ART3, SLC25A34, FCAMR, SLC25A25, CDKL1, MMP15, CASP8AP2, FMNL3, HAPLN2, MESD, BCL2, RHOC, KLHDC8B,
PSTPIP1, ZNF503, DCLRE1B, SOX5, ENPP4, VWDE, TSSK4, PLEKHM3, SMAD2, SLC5A12, LANCL3, FAM228A, E4F1, MRPL19, TRIP11, GLYAT, ORAI1, MMP7, H1-3, PTRHD1, FGGY, MSH5, DYDC2, CST8, TGFBR2,
RAB37, WDFY4, SLC35D2, LOC101929469, OC90, MRPL41, TMC4, UBE2O, OLIG3, FARSA, DERL3, YTHDC1, AVIL, ITGAM, RAD51B, EVX1, OSTC, ACRV1, ZCRB1, BMPR1B, CCDC66, PSMG2, MXD3, ACACB, POLDIP3,
TXNDC8, PM20D2, PPM1N, UPK1B, SHLD1, ADGRF5, NAT1, C16orf54, SPPL2C, CLDN12, BATF, MOSMO, GKAP1, ERI1, FRS3, TPMT, TBX2, ACTL6A, SPAG7, KATNBL1, MAGOHB, SNX8, GHRL, CCL11, WNT3,
MMEL1, MTAP, LRRC30, TAFA4, CFAP161, KPNA7, CAPN5, CHIC2, TCF15, ZBTB14, DTD1, BCL2L13, ZFP30, EOMES, C1orf174, GPR75, PPFIA1, TRPM1, NLRP9, CD300LG, NAA80, SLC10A7, CDR2, GNG7, ISCU,
IL15RA, MAPK12, SIT1, DCUN1D4, PRKCH, CDKL4, SPZ1, SRPK3, SPTSSA, PADI4, SLC18A2, CHORDC1, PIGV, FAM170B, NFATC1, PLEKHG4, SGPP1, PIK3R4, FAM81B, CEP89, SNX29, TRIM26, TLL2, NDUFAF1, B4GALNT2,
KLF1, CPSF2, HPSE2, INTS2, FOLR2, ZNF462, PTK6, ATP11C, PARN, LYPLAL1, NAV1, EIF4EBP3, FAM151B, STK32A, OR10Q1, SCARA5, DMRTA1, CLPTM1, CDV3, SPAG6, KIZ, IL36A, LSM14B, TEAD4, ACMSD,
ZDHHC12, SLC5A8, PGK1, GLT6D1, HMGCLL1, THUMPD2, TMEM260, NOTCH4, PCYOX1L, CHST7, TASP1, DNAJC25, GEN1, TEX46, TSHB, PGRMC2, TGDS, CD53, PKD2L2, GIP, CDC50B, LIPT2, CHAF1A, PAQR5, LMO1,
NOP9, LAMTOR4, PDPN, DNAI7, SIGIRR, QNG1, HGS, PRPS1L1, ACVR2B, SRD5A3, TMEM67, SCN10A, ISL2, NANOS3, UTS2, SNAPC2, RBM5, CCDC191, SLC35F2, LRRC8C, UBE2V2, TOP3A, SMIM20, PPP1R3F, ZMPSTE24,
BFSP1, POLD4, LRIF1, RBBP6, NHLRC3, RANBP17, TAPBP, OR2B11, IBSP, VAC14, FBXO24, TRPM5, SPDYA, FMO2, QTGAL, LIPT1, RBPJ, FAM227B, RASSF4, SLITRK6, SNRNP48, BANK1, ANO10, LMCD1, RRM2B,
TFPI, NODAL, DNAJB4, ZNF205, FANCI, APOL6, TRIM39, RADX, PRRC2C, TJP3, LARS2, HFM1, ADAMTS1, GSTCD, DGUOK, TIMM23, TFE3, VCPKMT, PLIN3, SYT15, DRAXIN, DDX52, TMEM169, FANCM, TBK1,
FAM185A, MLANA, SMURF2, ZNF444, SH2B2, TJP1, NPB, PDZD7, CNR2, TKT, LAPTM5, PKN2, TEDC1, RTN4IP1, TBC1D23, TRMT1L, CRPPA, CASR, CLEC10A, TYW3, NFATC2, NDC80, OASL, GTF3C6, TAFA5,
RIOX1, MRGPRX2, KANK3, DHRS13, KRT5, FMO5, KLHL1, TNKS, PMEL, NRG2, OR13C8, SORL1, LPCAT1, HEXIM2, IDH2, MROH6, RNF128, PRDX5, RPL8, TIMCC, NSRP1, GFRA3, MYH10, EIF4G1

Set: superficial stratum of PaS (cortical plate/marginal zone)
